peptidyl-lysine 3-dioxygenase activity
Gallus gallus, Gene Ontology annotations

Catalysis of the reaction: protein L-lysine + 2-oxoglutarate + O2 = protein 3-hydroxy-L-lysine + succinate + CO2.

Identifier: GO:0106155
Parent terms: is a 2-oxoglutarate-dependent dioxygenase activity; is a catalytic activity, acting on a protein
Aspect: molecular function
Evidence codes: IEA electronic annotation

Genes annotated directly (1):
- JMJD7 (jumonji domain containing 7): enables, IEA
